Organism: Candidozyma auris
Source: Gene Ontology annotations
Aspect: molecular function
Evidence codes: IEA electronic annotation

Genes annotated directly (1):
- B9J08_003136: enables, IEA

Further genes annotated to more specific terms (1):
CJI97_003208

GO term: palmitoyl hydrolase activity
Catalysis of a hydrolase reaction that removes a palmitoyl moiety from some substrate.
Identifier: GO:0098599
Parent terms: is a hydrolase activity
Child terms with annotated genes: palmitoyl-(protein) hydrolase activity (1)
